Organism: Saccharomyces cerevisiae S288C
Source: Saccharomyces Genome Database phenotype annotations

Genes whose perturbation gives this phenotype (2):
- INP51 (phosphoinositide 5-phosphatase INP51): null, classical genetics PMID:9565610
- MSS4 (1-phosphatidylinositol-4-phosphate 5-kinase): overexpression, classical genetics, 1.7 fold increase relative to wt PMID:9624178

Phenotype: chemical compound accumulation: increased (1-phosphatidyl-1D-myo-inositol 4,5-bisphosphate)
Parent terms: is a chemical compound accumulation: increased
